PMC9338292-41467 2022 32098 MOESM13 ESM.xlsx-FigS3l-AFF1 Up
Homo sapiens, Enrichr library Rummagene signatures

Study: PMC9338292
Set type: gene sets mined from supplementary tables of open-access papers
Resource: https://rummagene.com/

Labelled up (1237):
ABAT, ABCA1, ABCA12, ABCD1, ABHD4, ABI1, ABL2, ABLIM2, ABLIM3, ABTB2, ACHE, ACKR2, ACOX1, ACP7, ACVR1C, ACVR2B, ADAM19, ADAM9, ADAMTS1, ADAMTS14, ADAMTS6, ADAMTS9, ADAMTSL4, ADGRF1, ADGRF4,
ADGRG6, ADGRL2, AFAP1, AFF4, AGO4, AGR2, AKAP13, AKIRIN1, AKT3, AKTIP, ALPL, AMIGO1, AMOTL2, AMPD3, ANGPTL4, ANKLE2, ANKRD13A, ANKRD22, ANKRD46, ANKRD65, ANO4, ANXA2, ANXA2P2, ANXA9, APBB3,
APCDD1, APH1B, AQP9, ARAP2, ARHGAP27, ARHGAP30, ARHGAP42, ARHGEF10L, ARHGEF37, ARHGEF40, ARID3A, ARID3B, ARMCX6, ARRB1, ARVCF, ASAP2, ASPHD1, ATF3, ATG14, ATG9B, ATL1, ATL2, ATOSA, ATOSB, ATP10B,
ATP11C, ATP12A, ATP13A3, ATP2B4, ATP2C2, ATP6V1G1, ATP9A, ATXN1, ATXN7L3B, AUH, AZGP1, B3GNT3, B3GNT8, B4GALT1, BAMBI, BAZ2B, BBC3, BEAN1, BEST1, BHLHE40, BICDL2, BIRC3, BLZF1, BMAL2, BMF,
BMI1, BMP2, BMP8A, BMP8B, BMPER, BNIP3L, BNIPL, BPGM, BRPF3, BRSK1, BRWD1, BSPRY, BTG1, BTG2, BTN2A1, BTN2A2, BTN2A3P, C2CD4C, C3, CA11, CAB39, CAB39L, CACFD1, CACNG4, CADM4,
CALB1, CALCOCO1, CALHM5, CAMK2N1, CASP9, CASZ1, CATSPERB, CCDC112, CCDC126, CCDC146, CCDC149, CCDC186, CCDC50, CCDC80, CCDC9B, CCL20, CCL5, CCN1, CCN2, CCND1, CCNG2, CCNJ, CCNJL, CCNT2, CCPG1,
CD24, CD59, CD68, CD82, CDC14A, CDC42BPG, CDH2, CDK5R1, CDKL5, CDKN1A, CDKN1B, CDKN1C, CDR2L, CDS1, CDSN, CEACAM1, CEACAM19, CEACAM21, CEACAM5, CEACAM6, CEACAM7, CERCAM, CFL2, CFLAR, CGN,
CGNL1, CHAC1, CHIC2, CHMP3, CHMP4C, CHP2, CHRNB1, CHST5, CHST6, CILP2, CITED2, CLCF1, CLCN5, CLDN1, CLDN16, CLDN23, CLDN3, CLDN4, CLDN7, CLDND1, CLIC4, CLIP1, CLIP3, CLIP4, CLK4,
CLTRN, CMTM3, CNFN, CNGA1, CNKSR1, CNOT12, CNTN3, COBL, COG5, COL11A1, COL13A1, COL22A1, COL4A5, COL6A1, COL6A2, COMMD3-BMI1, CORO2B, CORO6, COX6B2, COX7A1, CPE, CPEB2, CPEB4, CPED1, CPNE4,
CRABP2, CRB3, CRCT1, CREB3L1, CREBRF, CRYBG2, CSF2, CSMD2, CSRNP1, CSRNP2, CST6, CTNNBIP1, CTSL, CTSV, CUEDC1, CWH43, CXADR, CXCL1, CXCL16, CXCL2, CXCL3, CXCL5, CXCL6, CYB5R1, CYGB,
CYLD, CYP3A5, CYRIA, CYTH1, CYTH2, DAPK1, DAPK2, DAPP1, DBN1, DBNDD1, DBP, DCBLD2, DCDC2, DCP2, DCUN1D3, DDAH1, DDIT3, DENND1B, DENND2C, DENND3, DEPP1, DHDH, DLG1, DLG3, DMPK,
DNAAF9, DNAJB1, DNAJB2, DNAJB5, DNAJB9, DNAJC6, DNMT3A, DOP1B, DPP4, DSC2, DSCAM, DSG3, DTNA, DUSP1, DUSP10, DUSP16, DYNLT3, ECM1, EDA2R, EDN1, EEA1, EEIG1, EFNA1, EFR3B, EGR3,
EHF, ELF3, ELFN2, ELOVL4, EMP1, ENDOU, ENO2, EPB41, EPB41L4B, EPHB3, EPHX3, EPOR, EPS8, EPS8L1, ERBB3, EVA1B, EXOC6, EXPH5, EZR, FA2H, FAM107B, FAM131A, FAM228B, FAM234B, FAM3C,
FAM89B, FAXDC2, FBP1, FBXL16, FBXL20, FBXO10, FBXO3, FBXO32, FBXW10, FBXW10B, FCGRT, FCHO2, FCHSD1, FEM1C, FERMT1, FERMT2, FGD3, FGD4, FGD6, FGF11, FGF5, FICD, FILIP1L, FKBP1B, FLNC,
FMNL3, FN1, FNDC3B, FNDC4, FNIP1, FOLR2, FOLR3, FOXO3, FOXQ1, FREM1, FRK, FSTL1, FTH1, FTL, FUCA1, FXYD5, FYCO1, FZD7, GAB1, GAB2, GAB4, GABARAP, GABARAPL1, GABARAPL2, GABARAPL3,
GAD1, GADD45B, GALNT5, GATA3, GBP1, GBP2, GBP3, GCC2, GCNT2, GCNT4, GDPD1, GFPT1, GIPC1, GIPR, GJA5, GJB4, GLCCI1, GLI2, GLIPR2, GLIS2, GLRX, GOLGA7B, GOLT1A, GPAT3, GPR39,
GPRC5A, GPRC5B, GPRC5C, GPSM1, GRAMD1C, GRAMD2B, GRHL1, GRHL3, GSDMA, GSE1, GULP1, H1-2, H2AC4, H2AC8, H2BC11, H2BC13, H2BC5, HABP4, HAP1, HBEGF, HBP1, HCAR2, HCAR3, HCN3, HDAC5,
HDAC9, HECTD4, HEG1, HEPHL1, HERC3, HFE, HGSNAT, HIC2, HID1, HIGD1A, HIVEP2, HMGCS1, HMOX1, HOXC13, HOXD9, HPGD, HSBP1L1, HSD11B1, HSD3B7, HSPB8, HSPG2, HYAL1, ICAM1, ID4, IDS,
IFFO1, IFI27, IFI27L1, IFI27L2, IGF2BP3, IGFBP3, IL17RE, IL1B, IL1R1, IL1R2, IL1RAPL1, IL1RN, IL23A, IL33R, IL36G, IL36RN, IL6R, ILDR1, INAVA, ING4, INHBA, INPPL1, INSIG1, INSIG2, IRAG1,
IRAK2, IRF1, IRF6, IRGQ, IRX3, ISG20, ITGA2, ITGA5, ITGB1BP1, ITGB2, ITGB8, ITPKC, ITSN2, IVL, JUP, KALRN, KANK2, KCNC3, KCNG1, KCNN4, KCNS1, KCTD11, KCTD21, KDM3A, KDM4B,
KDM6B, KDM7A, KIAA0232, KIAA0319L, KIF3C, KLF12, KLF6, KLF9, KLHL24, KLHL28, KLK10, KLK11, KLK12, KLK13, KLK5, KLK6, KLK7, KLK8, KLK9, KMT5C, KPNA7, KPRP, KRABD5, KRT15, KRT19,
KRT23, KRT33A, KRT6A, KRT6B, KRT6C, KRT7, KRT78, KRT79, KRT8, KRT80, KRT81, KRT9, KYNU, L3MBTL4, LAMA2, LAMA3, LAMB3, LAMC2, LARP6, LATS2, LAYN, LBH, LCE1B, LCE1C, LCE1E,
LCE3A, LCE3B, LCE3C, LCE3D, LCE3E, LCE6A, LCN2, LDAF1, LEMD1, LEPR, LEPROT, LGALS3, LGI2, LIF, LIG4, LIMD2, LIN7B, LIPH, LLGL2, LMBR1L, LMBRD1, LMCD1, LMO7, LMX1B, LNX1,
LOX, LRAT, LRATD1, LRATD2, LRP11, LRRC24, LRRC4, LRRC8E, LSR, LURAP1L, LYPD3, LYST, LZTS3, MAB21L3, MAB21L4, MACC1, MACF1, MAFF, MAMDC2, MAML3, MANEAL, MANSC1, MAOA, MAOB, MAP1LC3A,
MAP1LC3B, MAP1LC3B2, MAP2, MAP3K10, MAP3K8, MAP3K9, MAP4K4, MAPK11, MAPK8IP3, MAPRE2, MARCHF2, MARCKSL1, MARCO, MAST1, MAST4, MATCAP2, MBTD1, MCFD2, MEOX1, METRNL, MEX3A, MEX3B, MFAP3L, MFSD11, MGARP,
MGAT4A, MGLL, MIDN, MIEF2, MINDY1, MINDY2, MISP, MITF, MKRN2OS, MLPH, MMP1, MMP10, MMP11, MMP15, MMP9, MOAP1, MORN3, MOSPD1, MOSPD2, MPZL3, MR1, MT1X, MT2A, MTUS1, MUC16,
MUC20, MUC3A, MUC3B, MXD1, MXRA8, MYCL, MYCLP1, MYCN, MYH14, MYL6, MYO1D, MYO1E, MYO5B, MYO5C, MYO6, MYOM3, MYRFL, NAALADL2, NABP1, NAGK, NALF2, NAPB, NATD1, NCALD, NCCRP1,
NCEH1, NCF2, NDRG2, NDRG4, NECAP2, NECTIN4, NEDD4, NEGR1, NEK7, NES, NFATC2, NFE2L3, NFKB2, NFKBIA, NFKBIE, NFKBIL1, NFKBIZ, NIPA1, NIPAL3, NLRP10, NNAT, NOCT, NOD2, NOG, NOL4L,
NPDC1, NPEPPS, NPM2, NR4A1, NR6A1, NRBF2, NSF, NT5E, NTN1, NTN4, NTNG1, NUAK2, NWD2, OCLN, OLFM2, OLFML3, OPHN1, OPN3, OPTN, ORMDL3, OSBP2, OSBPL2, OSMR, OSR2, OTUB2,
OTUD3, OVCA2, OVOL1, OXTR, P4HA2, P4HTM, PALS1, PAM, PAOX, PAPPA2, PARD3B, PARD6B, PATJ, PBXIP1, PCDH1, PCDH9, PCDHGA10, PCDHGB4, PCDHGB5, PCMTD1, PDCD1LG2, PDGFB, PDP1, PEA15, PEDS1,
PEDS1-UBE2V1, PGLYRP4, PGPEP1, PGRMC2, PHETA1, PHETA2, PHLDB2, PHLPP2, PICALM, PIK3IP1, PIM1, PINK1, PIP4K2C, PKD1L2, PKIB, PLA2G2F, PLA2G4C, PLAAT3, PLAU, PLAUR, PLCB4, PLCD1, PLCXD2, PLD1, PLD5,
PLEKHA6, PLEKHA7, PLEKHA8, PLEKHA8P1, PLEKHG6, PLEKHN1, PLEKHO1, PLK2, PLPP2, PLPP4, PLXNA3, PMAIP1, PMEL, PNRC1, PODXL, PODXL2, POLD4, POU2F3, PPARA, PPIF, PPL, PPM1L, PPP1R3B, PPP1R3G, PPP2R5B,
PRDM1, PRDX5, PRLR, PROM2, PROS1, PRR15, PRR15L, PRR36, PRR9, PRRG1, PRSS22, PRSS27, PRSS8, PSEN1, PSEN2, PSG1, PSG3, PSG4, PSG6, PSG7, PSG8, PSG9, PTAFR, PTCHD4, PTPN21,
PTPRB, PTPRH, PTPRJ, PTPRM, PTPRR, PTTG1IP, PXDN, PXYLP1, QPCT, R3HCC1L, RAB11FIP1, RAB11FIP4, RAB15, RAB24, RAB3B, RAB3IP, RAB42, RAB5B, RAB8B, RAD23B, RAD54L2, RAET1E, RAET1G, RAET1L, RALA,
RALGAPA2, RALGPS1, RALGPS2, RANBP6, RAPGEF2, RAPGEF5, RASA1, RASA2, RASAL2, RASD1, RASEF, RASGEF1B, RASSF10, RASSF4, RASSF5, RBBP8NL, RBM24, RBP1, RBP7, RC3H1, RECK, RGS17, RGS2, RGS20, RHBDL2,
RHOB, RHOF, RHPN2, RHPN2P1, RICTOR, RILP, RIMS2, RIMS3, RIPK1, RIT1, RNASE4, RND1, RND3, RNF103-CHMP3, RNF122, RNF169, RNF182, RNF19A, RNF208, RNF222, RNF223, RNF24, RNF38, RNF43, RORA,
RPS27L, RRAD, RRAS, RRM2B, RTKN2, RUFY3, RWDD2A, S100A13, S100A4, S100A6, S100A7, S100A7A, S100A7P3, S100A9, SACK1E, SALL4, SAMD10, SAMD12, SAMD4A, SBK1, SCAMP5, SCEL, SCNN1A, SEC14L1, SEC22B,
SECISBP2, SECISBP2L, SEL1L3, SELENOT, SELPLG, SEMA3A, SEMA3B, SEMA4C, SEMA6A, SEMA7A, SEPTIN3, SERINC1, SERPINB1, SERPINB10, SERPINB12, SERPINB2, SERPINB6, SERPINB7, SERPINB9, SERPING1, SESN2, SESTD1, SEZ6L2, SFXN3, SGPL1,
SH3BGRL2, SH3KBP1, SH3RF1, SHANK2, SHC2, SHC4, SHISA4, SKIL, SLAMF7, SLC10A6, SLC12A7, SLC15A2, SLC17A5, SLC20A2, SLC22A17, SLC25A23, SLC25A42, SLC27A2, SLC28A3, SLC2A12, SLC30A2, SLC30A4, SLC35D2, SLC35F3, SLC35F4,
SLC38A9, SLC40A1, SLC41A2, SLC44A2, SLC44A3, SLC5A1, SLC67A2, SLC6A11, SLC6A20, SLC9A2, SLC9A7, SLFN5, SLIT2, SLPI, SMAD7, SMIM14, SMIM22, SMIM34, SMIM5, SMPD3, SMURF1, SMURF2, SNCG, SNX16, SNX24,
SNX4, SNX9, SOCS6, SOD3, SORBS2, SORT1, SOS2, SOWAHB, SOX4, SOX9, SP6, SPATA2L, SPINK6, SPINT1, SPIRE2, SPNS2, SPRED3, SPRR1A, SPRR1B, SPRR2A, SPRR2B, SPRR2D, SPRR2E, SPRR2F, SPRR2G,
SPRR3, SPSB1, SPSB3, SPTBN5, SQSTM1, SRPX2, ST6GALNAC2, ST6GALNAC5, ST8SIA2, STARD8, STAT5A, STBD1, STEAP4, STK3, STMN3, STOX2, STX12, STX19, STYK1, SUCO, SULT2B1, SVIL, SYNGR1, SYNGR3, SYNPO2L,
SYNRG, SYT14, SYTL2, SYTL4, TAB3, TACSTD2, TARS3, TAX1BP1, TBX19, TCHHL1, TCP11L1, TCP11L2, TDG, TDRD9, TEC, TENT5A, TGFA, TGFB2, TGFBR3L, TGM2, THAP2, THEMIS2, THRB, TIAM1, TIAM2,
TICAM1, TIMP2, TINCR, TJP1, TJP2, TJP3, TLE2, TLL2, TM4SF1, TM4SF19, TM7SF2, TMBIM1, TMC7, TMCC1, TMCC2, TMCC3, TMEM117, TMEM125, TMEM132A, TMEM132B, TMEM170B, TMEM198, TMEM217, TMEM217B, TMEM234,
TMEM255B, TMEM265, TMEM40, TMEM45B, TMEM47, TMEM51, TMEM61, TMEM86A, TMOD3, TMPRSS11E, TMPRSS11F, TMPRSS13, TMPRSS4, TMSB4X, TMTC1, TNFAIP2, TNFAIP3, TNFAIP8, TNFRSF10A, TNFRSF10B, TNFRSF10C, TNFRSF10D, TNFRSF11B, TNFSF15, TNIP1,
TNNC2, TNRC6A, TNS3, TOX3, TP53BP2, TP53INP1, TP53INP2, TPM1, TPPP, TPRN, TRAF1, TRAF4, TRAK2, TRAPPC14, TRIM16, TRIM16L, TRIM17, TRIM2, TRIM23, TRIM63, TRPV3, TSPAN1, TSPAN15, TSPAN2, TTC14,
TTC9, TTYH1, TUBA1A, TUBB2A, TUFT1, TXNRD1, UBE2J1, UBL3, UBN2, UBTD2, UGCG, ULBP1, ULBP2, ULBP3, ULK1, UNC5A, UNKL, UPK1B, UPK2, USP2, USP43, USP53, USP54, USP6NL, VANGL2,
VASN, VGLL1, VGLL3, VGLL4, VLDLR, VNN1, VRK3, VSIG10, VSIR, VWA1, VWA5A, WASL, WDR45, WDR48, WEE1, WFDC12, WFDC5, WIPI1, WNT10A, WNT5B, WNT7B, WSB1, WWC1, YOD1, YPEL2,
YPEL3, YPEL4, YPEL5, ZBTB20, ZBTB34, ZBTB46, ZBTB5, ZCCHC24, ZDHHC13, ZDHHC17, ZDHHC18, ZDHHC21, ZEB1, ZFAND5, ZFHX2, ZFP3, ZFP36, ZFYVE1, ZMYM2, ZMYND15, ZNF124, ZNF136, ZNF185, ZNF251, ZNF267,
ZNF286A, ZNF286B, ZNF365, ZNF426, ZNF467, ZNF516, ZNF670, ZNF821, ZNF880, ZSCAN2, ZSWIM4, ZSWIM6
